1300002E11Rik
Mus musculus, miEAA, NPInter mature

microRNAs (4):
mmu-miR-425-5p mmu-miR-489-3p mmu-miR-329-3p mmu-miR-362-5p
